Organism: Drosophila melanogaster
Source: Gene Ontology annotations
Aspect: biological process
Evidence codes: IDA direct assay

Genes annotated directly (1):
- Elo68alpha (Elongase 68alpha): involved in, IDA PMID:15975553

Further genes annotated to more specific terms (19):
eloF, CG16904, CG9459, Elovl7, CG8534, CG30008, CG18609, Baldspot, CG31141, CG31522, CG6660, CG17821, Elo68beta, CG33110, bond, CG9458, CG31523, CG5326, sit

GO term: fatty acid elongation, unsaturated fatty acid
Elongation of a fatty acid chain into which one or more C-C double bonds have been introduced.
Identifier: GO:0019368
Parent terms: is a fatty acid elongation
Child terms with annotated genes: fatty acid elongation, monounsaturated fatty acid (20); fatty acid elongation, polyunsaturated fatty acid (20)
